Organism: Homo sapiens
Source: Harmonizome dataset GO Cellular Component Annotations 2023
Set type: cellular component
Association: gene-cellular component associations from curated gene annotations
Measurement: association by literature curation

Genes (36):
- BAG3 (BAG cochaperone 3)
- CABIN1 (calcineurin binding protein 1)
- CARD14 (caspase recruitment domain family member 14)
- DVL2 (dishevelled segment polarity protein 2)
- EDEM1 (ER degradation enhancing alpha-mannosidase like protein 1)
- EEF2 (eukaryotic translation elongation factor 2)
- EPS15 (epidermal growth factor receptor pathway substrate 15)
- FGR (FGR proto-oncogene, Src family tyrosine kinase)
- HDAC6 (histone deacetylase 6)
- HOXC9 (homeobox C9)
- HOXD3 (homeobox D3)
- HSPA1A (heat shock protein family A (Hsp70) member 1A)
- HSPA1B (heat shock protein family A (Hsp70) member 1B)
- HSPB7 (heat shock protein family B (small) member 7)
- KLF8 (KLF transcription factor 8)
- KLHL14 (kelch like family member 14)
- POLD1 (DNA polymerase delta 1, catalytic subunit)
- PRDM16 (PR/SET domain 16)
- PRKCQ (protein kinase C theta)
- PRKN (parkin RBR E3 ubiquitin protein ligase)
- PSEN1 (presenilin 1)
- RANGAP1 (Ran GTPase activating protein 1)
- RNF32 (ring finger protein 32)
- SFMBT2 (Scm like with four mbt domains 2)
- SLC2A14 (solute carrier family 2 member 14)
- SLC2A3 (solute carrier family 2 member 3)
- SQSTM1 (sequestosome 1)
- STRADB (STE20 related adaptor beta)
- TDP2 (tyrosyl-DNA phosphodiesterase 2)
- TRIM37 (tripartite motif containing 37)
- TRIM66 (tripartite motif containing 66)
- UBD (ubiquitin like modifier D)
- UBQLN1 (ubiquilin 1)
- URB2 (URB2 ribosome biogenesis homolog)
- XRN2 (5'-3' exoribonuclease 2)
- ZBTB14 (zinc finger and BTB domain containing 14)

Set: aggresome
An inclusion body formed by dynein-dependent retrograde transport of an aggregated protein on microtubules. (Gene Ontology, GO_0016235)
Link: http://amigo.geneontology.org/amigo/term/GO:0016235
